# intracellular vesicle

Organism: Macaca mulatta
Source: Gene Ontology annotations
Aspect: cellular component
Further genes annotated only to more specific terms: 1733
Evidence codes: IBA biological aspect of ancestor; IEA electronic annotation

Any vesicle that is part of the intracellular region.

Genes annotated directly (2):
- ITSN1 (intersectin 1): is active in, IBA | located in, IEA
- ITSN2 (intersectin 2): is active in, IBA

Genes annotated directly: located in, IEA (9):
COPG2, PLCG2, APPL1, ABCA1, COPG1, LRIG2, AP3B2, TYRP1, EGFR

Genes annotated directly: is active in, IEA (5):
GABRR1 COL6A1 GABRR2 TMEM163 MCOLN1

Identifier: GO:0097708
Parent terms: is a vesicle; is a intracellular membrane-bounded organelle
Child terms with annotated genes: cytoplasmic vesicle (1743)
